Compound: PD083604
Species: Homo sapiens
Database: Probes & Drugs

Targets (4):
- KDR (kinase insert domain receptor): biochemical pActivity 6.53
- MAPK14 (mitogen-activated protein kinase 14): biochemical pActivity 6.66
- CSF1R (colony stimulating factor 1 receptor): biochemical pActivity 5.16
- KIT (KIT proto-oncogene, receptor tyrosine kinase): biochemical pActivity 7.75
